Organism: Homo sapiens
Source: miEAA, NPInter mature

microRNAs (9):
hsa-miR-103b, hsa-miR-1233-3p, hsa-miR-1248, hsa-miR-1972, hsa-miR-302b-3p, hsa-miR-302d-3p, hsa-miR-3176, hsa-miR-4252, hsa-miR-4259

microRNA set: FHIT
